Organism: Canis lupus familiaris
Source: Gene Ontology annotations
Aspect: molecular function
Evidence codes: IBA biological aspect of ancestor; IEA electronic annotation

Genes annotated directly (1):
- TGS1: enables, IBA; IEA

GO term: RNA cap trimethylguanosine synthase activity
Catalysis of two successive methyl transfer reactions from AdoMet to the N-2 atom of guanosine, thereby converting 7-methylguanosine in an RNA cap to 2,2,7 trimethylguanosine.
Identifier: GO:0071164
Synonyms: cap hypermethylase activity; RNA trimethylguanosine synthase activity
Parent terms: is a RNA methyltransferase activity; is a S-adenosylmethionine-dependent methyltransferase activity
